Organism: Homo sapiens
Source: Harmonizome dataset DisGeNET Gene-Phenotype Associations
Set type: phenotype
Association: gene-phenotype associations curated from genetic association studies
Measurement: genetic association by data aggregation from genome-wide association and other genetic association studies

Genes (467):
AARS1 AARS2 ABCC8 ABHD12 ACAT1 ACER3 ACTL6B ADAM22 AFG2A AFG3L2 AGA AIMP1 ALDH18A1 ALDH3A2 ALS2 AMACR AMPD2 ANG ANK3 ANXA11 AP1S2 AP3B2 AP4B1 AP4S1 ARF1
ARNT2 ARSA ARV1 ARX ASPA ATAD1 ATAD3A ATM ATP13A2 ATP6V0A2 ATP6V1A ATP6V1E1 ATP7A ATRX ATXN1 ATXN2 ATXN3 ATXN7 ATXN8 AUTS2 B3GALNT2 B3GNT1 BAZ1B BCL11B BCS1L
BEAN1 BOLA3 BSCL2 C19orf12 C9orf72 CACNA1A CACNA1B CACNA1G CAMK2A CASK CC2D1A CC2D2A CCNF CDKL5 CFAP410 CHCHD10 CHMP1A CHMP2B CHP1 CIT CKAP2L CLIP1 CLIP2 CLP1 CLPB
CLTC CNKSR2 CNTNAP1 CNTNAP2 COL4A1 COL4A2 COPB2 COX10 COX15 CRADD CRBN CSF1R CTC1 CTNNB1 CTSD CYFIP2 CYP27A1 DAO DARS1 DARS2 DCPS DCTN1 DCX DDB2 DDX3X
DEGS1 DENND5A DHCR24 DHDDS DHPS DLD DNAJC6 DNM1 DNMT1 DYNC1I2 ECHS1 EDC3 EED EEF1A2 EIF2B1 EIF2B2 EIF2B3 EIF2B4 EIF2B5 ELN EML1 ENTPD1 EPHA4 EPM2A EPRS1
ERBB4 ERCC2 ERCC3 ERCC4 ERCC5 ERCC6 ERLIN1 ERLIN2 EXOSC3 EXOSC9 EZH2 EZR FAR1 FBXO31 FBXO7 FERRY3 FGF12 FGFR1 FIG4 FMN2 FOXG1 FRMPD4 FRRS1L FTL FUS
FXN GABBR2 GABRB2 GABRG2 GAN GBA1 GBE1 GCDH GDAP2 GFAP GFM1 GFM2 GJA1 GLE1 GLRA1 GLRB GLT8D1 GNAO1 GPAA1 GPHN GPT2 GRIA3 GRIK2 GRIN1 GRIN2B
GRIN2D GTF2E2 GTF2H5 GTF2I GTF2IRD1 GTPBP2 GUF1 HCN1 HEPACAM HIKESHI HLA-DQB1 HLA-DRB1 HMGCL HNMT HNRNPA1 HPRT1 HTRA1 HTRA2 HTT IKBKG INPP5K IREB2 IRF2BPL ISCA1 ISCA2
ITM2B JAM3 KCNA1 KCNA2 KCNB1 KCNT1 KDM5B KDM5C KIF11 KIF1A KIF1C KRAS L1CAM LAGE3 LIMK1 LINS1 LMAN2L LMNB1 LRRK2 MACF1 MAN1B1 MAN2B1 MAPK8IP3 MARS2 MATR3
MBOAT7 MCCC1 MCCC2 MECP2 MED17 MED23 MED25 METTL23 MFF MLC1 MPLKIP MRPS34 MT-ATP6 MT-ND1 MT-ND2 MT-ND3 MT-ND4 MT-ND5 MT-ND6 MTFMT MTHFS MYO5A NACC1 NADK2 NAGA
NARS2 NDST1 NDUFA6 NDUFAF3 NDUFAF5 NDUFB8 NDUFS2 NDUFS4 NDUFV2 NECAP1 NEFH NEK1 NEUROD2 NEXMIF NHLRC1 NKX6-2 NOTCH3 NPC1 NPC2 NSD1 NSUN2 NTNG1 NTRK2 NUBPL NUP214
NUP62 NUS1 OCLN OPA3 OPHN1 OPTN OSGEP PANK2 PARK7 PARS2 PCLO PDCD1 PEX1 PEX10 PEX11B PEX12 PEX13 PEX14 PEX16 PEX19 PEX2 PEX26 PEX3 PEX5 PEX6
PEX7 PFN1 PGAP1 PIGA PIGC PIGN PIGP PIGQ PINK1 PLA2G6 PLCB1 PMPCA PMPCB PNKP PNPLA8 PODXL POLR3A POLR3B POMGNT1 PON1 PON2 PON3 PPARGC1A PPP1R15B PPP3CA
PPT1 PQBP1 PRKN PRNP PRPH PRSS12 PSAP PUM1 PYCR2 RAB11B RAB18 RAB27A RAB3GAP1 RAB3GAP2 RAD50 RARS1 REPS1 RETREG1 RFC2 RFT1 RLIM RNASEH2A RNASEH2C RNF113A ROGDI
RPGRIP1L RPIA RSRC1 RTTN RUSC2 SACS SAMHD1 SARS1 SCN1B SCN2A SCN3A SCN8A SCO2 SCYL1 SDHA SDHAF1 SDHD SERAC1 SETBP1 SIGMAR1 SIK1 SIL1 SLC13A5 SLC17A5 SLC1A2
SLC25A12 SLC25A22 SLC2A1 SLC2A3 SLC39A14 SLC45A1 SLC6A5 SLC6A8 SMPD1 SNCA SNX14 SOD1 SON SOX10 SPAST SPG11 SPG21 SPR SPTBN2 SQSTM1 ST3GAL3 STN1 STXBP1 SUCLA2 SUMF1
SURF1 SUZ12 SYNGAP1 SYNJ1 SZT2 TAF15 TAF2 TARDBP TBC1D20 TBK1 TBL2 TBP TCF20 TCTN2 TECR TELO2 TIMM50 TIMM8A TMEM231 TMEM67 TMTC3 TNIK TOE1 TP53RK TPI1
TPK1 TPRKB TRAK1 TRAPPC12 TRAPPC9 TREM2 TREX1 TRIM8 TRIT1 TRMT5 TSEN54 TTR TUBB3 TUBB4A TUSC3 TXN2 TYROBP UBA5 UBQLN2 UBTF UCHL1 UFC1 UFM1 UNC13A UNC80
VAPB VCP VPS11 VPS13C VPS13D WARS2 WASHC4 WDR4 WDR73 WWOX XPA XPC YWHAG ZC3H14 ZC4H2 ZNF335 ZNF592

Gene set: Spasticity, Ctcae
Link: https://www.disgenet.org/browser/0/1/0/C4553743
